Phenotype: Premature rupture of membranes
Species: Homo sapiens
Database: Human Phenotype Ontology gene annotations
Description: Premature rupture of membranes (PROM) is a condition which occurs in pregnancy when the amniotic sac ruptures more than an hour before the onset of labor.
Identifier: HP:0001788
Parent terms: is a Abnormal delivery
Child terms with annotated genes: Premature birth following premature rupture of fetal membranes (1)

Genes with this phenotype in their diseases (23):
- ADAMTS2 (ADAM metallopeptidase with thrombospondin type 1 motif 2): Ehlers-Danlos syndrome, dermatosparaxis type (OMIM:225410, 6/15); Dermatosparaxis Ehlers-Danlos syndrome (ORPHA:1901, frequent)
- ADAMTSL2 (ADAMTS like 2): Dermatosparaxis Ehlers-Danlos syndrome (ORPHA:1901, frequent)
- ADNP (activity dependent neuroprotector homeobox): ADNP-related multiple congenital anomalies - intellectual disability - autism spectrum disorder (OMIM:615873, 1/10)
- ATP6V0A2 (ATPase H+ transporting V0 subunit a2): Wrinkly skin syndrome (ORPHA:2834, very frequent); wrinkly skin syndrome (OMIM:278250)
- COL1A1 (collagen type I alpha 1 chain): Classical Ehlers-Danlos syndrome (ORPHA:287, occasional); Arthrochalasia Ehlers-Danlos syndrome (ORPHA:1899, occasional)
- COL1A2 (collagen type I alpha 2 chain): Arthrochalasia Ehlers-Danlos syndrome (ORPHA:1899, occasional)
- COL3A1 (collagen type III alpha 1 chain): polymicrogyria with or without vascular-type Ehlers-Danlos syndrome (OMIM:618343, 1/1)
- COL5A1 (collagen type V alpha 1 chain): Classical Ehlers-Danlos syndrome (ORPHA:287, occasional)
- COL5A2 (collagen type V alpha 2 chain): Classical Ehlers-Danlos syndrome (ORPHA:287, occasional)
- DEF6 (DEF6 guanine nucleotide exchange factor): immunodeficiency 87 and autoimmunity (OMIM:619573, 1/3)
- FGFR3 (fibroblast growth factor receptor 3): achondroplasia (OMIM:100800, 1/1)
- LEMD2 (LEM domain nuclear envelope protein 2): Marbach-Rustad progeroid syndrome (OMIM:619322, 1/2)
- MED12 (mediator complex subunit 12): cholestasis-pigmentary retinopathy-cleft palate syndrome (OMIM:301068, 1/4)
- PLOD1 (procollagen-lysine,2-oxoglutarate 5-dioxygenase 1): Ehlers-Danlos syndrome, kyphoscoliotic type 1 (OMIM:225400)
- PRDM5 (PR/SET domain 5): Brittle cornea syndrome (ORPHA:90354, occasional)
- RBM10 (RNA binding motif protein 10): TARP syndrome (OMIM:311900, 1/2)
- RRAGC (Ras related GTP binding C): Long-Olsen-Distelmaier syndrome (OMIM:620609, 1/3)
- RSPRY1 (ring finger and SPRY domain containing 1): progressive spondyloepimetaphyseal dysplasia-short stature-short fourth metatarsals-intellectual disability syndrome (OMIM:616723, 1/1)
- SERPINH1 (serpin family H member 1): preterm premature rupture of the membranes (OMIM:610504)
- TNXB (tenascin XB): Classical-like Ehlers-Danlos syndrome type 1 (ORPHA:230839, occasional)
- UNC13A (unc-13 homolog A): neurodevelopmental disorder with hypotonia, epilepsy, and absent speech (OMIM:621455, 1/1)
- ZMPSTE24 (zinc metallopeptidase STE24): restrictive dermopathy 1 (OMIM:275210)
- ZNF469 (zinc finger protein 469): Brittle cornea syndrome (ORPHA:90354, occasional)
